Organism: Danio rerio
Source: FishEnrichr library GO Biological Process GeneRIF
Set type: genes linked to the term through PubMed papers that mention both

Genes (22):
ift56 rfx2 stx16 notch1a dio3b ahi1 mt-co2 bcl2a vhl mecom cetn4 lrp2a csad dio2 wwtr1 dnmbp cdkl1 pkd2 dio1 yap1 tp53 septin6

Set: pronephric duct morphogenesis (GO:0039023)
